Relations of Homo sapiens MAP3K7CL in curated interaction databases, through Pathway Commons

MAP3K7CL interacts with AK8 (IntAct/BioGRID) [PMID 25416956, 32296183]; CISH (IntAct/BioGRID) [PMID 21988832]; CRYAA (BioGRID) [PMID 24453475]; DDIT4L (IntAct/BioGRID) [PMID 32296183]; GPS2 (IntAct/BioGRID/HPRD) [PMID 16189514]; KIF14 (BioGRID) [PMID 31586073]; KRT31 (IntAct/BioGRID) [PMID 25416956]; KRT34 (IntAct/BioGRID) [PMID 32296183]; REL (IntAct/BioGRID) [PMID 25416956]; TAB3 (IntAct/BioGRID/HPRD) [PMID 16189514, 25416956, 32296183]; USF1 (IntAct/BioGRID) [PMID 32296183].